Organism: Homo sapiens
Source: Gene Ontology annotations
Aspect: biological process
Evidence codes: IEA electronic annotation

Genes annotated directly (1):
- INSR (insulin receptor): involved in, IEA

Further genes annotated to more specific terms (17):
- CDC25A
- CDC25B
- CDC25C
- MAPK15 (mitogen-activated protein kinase 15)
- MEIOC (meiosis specific with coiled-coil domain)
- MEIOSIN (meiosis initiator)
- NPM2 (nucleophosmin/nucleoplasmin 2)
- NPR2 (natriuretic peptide receptor 2)
- OOEP (oocyte expressed protein)
- PLCB1 (phospholipase C beta 1)
- PRDM9 (PR/SET domain 9)
- RAD51AP1 (RAD51 associated protein 1)
- RBM46 (RNA binding motif protein 46)
- REDIC1 (regulator of DNA class I crossover intermediates 1)
- SIRT2 (sirtuin 2)
- STRA8 (stimulated by retinoic acid 8)
- YTHDC2 (YTH N6-methyladenosine RNA binding protein C2)

GO term: positive regulation of meiotic cell cycle
Any process that activates or increases the frequency, rate or extent of progression through the meiotic cell cycle.
Identifier: GO:0051446
Synonyms: positive regulation of meiotic cell cycle progression; positive regulation of progression through meiotic cell cycle; up regulation of progression through meiotic cell cycle; up-regulation of progression through meiotic cell cycle; upregulation of progression through meiotic cell cycle
Parent terms: is a positive regulation of cell cycle; is a regulation of meiotic cell cycle; is a positive regulation of reproductive process
Regulates: positively regulates meiotic cell cycle
Child terms with annotated genes: positive regulation of meiotic nuclear division (10); cell cycle switching, mitotic to meiotic cell cycle (3); positive regulation of meiotic cell cycle phase transition (4)
